# decreased lean body mass

Organism: Mus musculus
Source: Mouse Genome Informatics, Mammalian Phenotype annotations of single-gene genotypes

reduced amount of the fat-free physical bulk or volume of the body including all its components except adipose (fat) tissue

Genes whose perturbation gives this phenotype (399):
- Nans: Nans<em1(IMPC)Tcp>/Nans<+>
- Herc2: Herc2<mpc178H>/Herc2<mpc178H> PMID:27534441
- Ly6g5b: Ly6g5b<em1(IMPC)J>/Ly6g5b<em1(IMPC)J>
- Gnas: Gnas<tm2Jop>/Gnas<+> PMID:22215617; Gnas<tm3Jop>/Gnas<+> PMID:22215617
- Ptpn2: Ptpn2<tm1Mtr>/Ptpn2<tm1Mtr> PMID:22590589; Ptpn2<tm2.1Ttig>/Ptpn2<tm2.1Ttig> PMID:22590589
- Plac9: Plac9<tm1b(EUCOMM)Hmgu>/Plac9<tm1b(EUCOMM)Hmgu>
- Emc8: Emc8<tm1b(EUCOMM)Hmgu>/Emc8<+>
- Btbd7: Btbd7<em1(IMPC)Ccpcz>/Btbd7<em1(IMPC)Ccpcz>
- Gulo: Gulo<em1(IMPC)Ccpcz>/Gulo<em1(IMPC)Ccpcz>
- Zfp593: Zfp593<em1(IMPC)J>/Zfp593<em1(IMPC)J>
- Itgae: Itgae<tm1b(EUCOMM)Wtsi>/Itgae<tm1b(EUCOMM)Wtsi>
- Atp8b4: Atp8b4<em1(IMPC)Bay>/Atp8b4<em1(IMPC)Bay>
- Hhatl: Hhatl<em1(IMPC)Mbp>/Hhatl<em1(IMPC)Mbp>
- Gabrg3: Gabrg3<em1(IMPC)J>/Gabrg3<em1(IMPC)J>
- Sec61a1: Sec61a1<m1Gek>/Sec61a1<m1Gek> PMID:19934005
- Gmds: Gmds<tm1a(KOMP)Wtsi>/Gmds<tm1a(KOMP)Wtsi>
- Tmem108: Tmem108<tm1b(EUCOMM)Wtsi>/Tmem108<tm1b(EUCOMM)Wtsi>
- Zcchc2: Zcchc2<em1(IMPC)J>/Zcchc2<em1(IMPC)J>
- Agrp: Agrp<tm1Sqn>/Agrp<tm1Sqn> PMID:17097059; Agrp<tm1Dgen>/Agrp<tm1Dgen> PMID:23864684
- Swt1: Swt1<em1(IMPC)J>/Swt1<em1(IMPC)J>
- Bbs2: Bbs2<em2(IMPC)Wtsi>/Bbs2<+>
- Pnisr: Pnisr<em1(IMPC)Ccpcz>/Pnisr<+>
- Degs1: Degs1<Gt(OST368559)Lex>/Degs1<Gt(OST368559)Lex> PMID:17339025
- Stau2: Stau2<tm1a(EUCOMM)Wtsi>/Stau2<tm1a(EUCOMM)Wtsi>
- Col6a3: Col6a3<em1(IMPC)Kmpc>/Col6a3<em1(IMPC)Kmpc>
- Dpp9: Dpp9<em1(IMPC)Ccpcz>/Dpp9<+>
- Fos: Fos<em1(IMPC)Mbp>/Fos<+>
- Nup205: Nup205<em1(IMPC)J>/Nup205<+>
- Zc3hc1: Zc3hc1<tm1a(KOMP)Wtsi>/Zc3hc1<tm1a(KOMP)Wtsi>
- Cystm1: Cystm1<tm1b(EUCOMM)Hmgu>/Cystm1<tm1b(EUCOMM)Hmgu>
- Kti12: Kti12<tm1.1(KOMP)Vlcg>/Kti12<+>
- Pxk: Pxk<em1(IMPC)Tcp>/Pxk<em1(IMPC)Tcp>
- Pld5: Pld5<tm1b(KOMP)Wtsi>/Pld5<tm1b(KOMP)Wtsi>
- Pyy: Pyy<tm1Mws>/Pyy<tm1Mws> PMID:17920065
- Stim1: Stim1<tm3Ics>/Stim1<+> PMID:30576443
- Cnot4: Cnot4<tm1b(EUCOMM)Wtsi>/Cnot4<+>
- Fancl: Fancl<tm1b(EUCOMM)Hmgu>/Fancl<tm1b(EUCOMM)Hmgu>
- Minar2: Minar2<tm1b(KOMP)Wtsi>/Minar2<tm1b(KOMP)Wtsi>
- Arv1: Arv1<tm1.2Radr>/Arv1<tm1.2Radr> PMID:26479315; Arv1<tm1.2Geno>/Arv1<tm1.2Geno> PMID:29491146
- Ap1g2: Ap1g2<em1(IMPC)Bay>/Ap1g2<em1(IMPC)Bay>
- Camsap3: Camsap3<tm1a(EUCOMM)Wtsi>/Camsap3<tm1a(EUCOMM)Wtsi>
- Herc1: Herc1<em3(IMPC)Wtsi>/Herc1<em3(IMPC)Wtsi>
- Crlf3: Crlf3<tm1a(KOMP)Wtsi>/Crlf3<tm1a(KOMP)Wtsi> PMID:23870131
- Gsto1: Gsto1<em1(IMPC)J>/Gsto1<em1(IMPC)J>
- Prr5: Prr5<em1(IMPC)J>/Prr5<em1(IMPC)J>
- Zfp629: Zfp629<em1(IMPC)Tcp>/Zfp629<em1(IMPC)Tcp>
- Gpr39: Gpr39<tm1Lex>/Gpr39<tm1Lex> PMID:17030183
- Gpatch4 (G patch domain containing 4): Gpatch4<em1(IMPC)Ccpcz>/Gpatch4<em1(IMPC)Ccpcz>
- Greb1l (growth regulation by estrogen in breast cancer-like): Greb1l<em1(IMPC)J>/Greb1l<+>
- Coq2: Coq2<tm1b(EUCOMM)Hmgu>/Coq2<+>
- Syk: Syk<tm1b(EUCOMM)Hmgu>/Syk<+>
- Pparg: Pparg<tm1b(KOMP)Wtsi>/Pparg<+>
- Nhlh2: Nhlh2<tm1b(KOMP)Mbp>/Nhlh2<tm1b(KOMP)Mbp>; Nhlh2<em1(IMPC)Mbp>/Nhlh2<em1(IMPC)Mbp>
- Hvf: Hvf/Hvf<+> PMID:30283900
- Inpp1: Inpp1<tm1a(KOMP)Wtsi>/Inpp1<tm1a(KOMP)Wtsi>
- Nexmif (neurite extension and migration factor): Nexmif<em1(IMPC)Tcp>/Y
- Spp1: Spp1<tm1Blh>/Spp1<tm1Blh> PMID:17823662
- Prmt7: Prmt7<tm1a(EUCOMM)Wtsi>/Prmt7<tm1a(EUCOMM)Wtsi>
- Apmap: Apmap<em1(IMPC)J>/Apmap<em1(IMPC)J>
- Ppp2r5c: Ppp2r5c<em1(IMPC)Mbp>/Ppp2r5c<em1(IMPC)Mbp>
- Bbs5: Bbs5<tm1b(EUCOMM)Wtsi>/Bbs5<tm1b(EUCOMM)Wtsi>
- Pde10a: Pde10a<tm1Smsh>/Pde10a<tm1Smsh> PMID:24101672
- Ube2d3: Ube2d3<tm1b(EUCOMM)Hmgu>/Ube2d3<+>
- Flt3: Flt3<em1(IMPC)Ccpcz>/Flt3<em1(IMPC)Ccpcz>
- Tnfsf11: Tnfsf11<gum>/Tnfsf11<gum> PMID:26234751
- Lepr: Lepr<db>/Lepr<db> PMID:20068132; Lepr<tm4Mgmj>/Lepr<tm4Mgmj> PMID:20068132; Lepr<tm1b(EUCOMM)Wtsi>/Lepr<tm1b(EUCOMM)Wtsi>
- Sms: Sms<tm1a(EUCOMM)Wtsi>/Y PMID:23870131; Sms<tm1a(EUCOMM)Wtsi>/Y; Sms<tm1a(EUCOMM)Wtsi>/Y PMID:24652767
- Phkb: Phkb<em1(IMPC)J>/Phkb<+>
- Selenok: Selenok<tm1a(EUCOMM)Wtsi>/Selenok<tm1a(EUCOMM)Wtsi>
- Pnliprp1: Pnliprp1<tm1Smoc>/Pnliprp1<tm1Smoc> PMID:21115337
- Atl2: Atl2<tm2b(EUCOMM)Hmgu>/Atl2<+>
- Zbtb45: Zbtb45<tm1(NCOM)Cmhd>/Zbtb45<tm1(NCOM)Cmhd>
- Rspo1: Rspo1<tm2b(KOMP)Wtsi>/Rspo1<tm2b(KOMP)Wtsi>
- Ube2j2: Ube2j2<em1(IMPC)Rbrc>/Ube2j2<em1(IMPC)Rbrc>
- Gimap6: Gimap6<tm1a(KOMP)Wtsi>/Gimap6<tm1a(KOMP)Wtsi>
- Lncpint: Lncpint<tm1Vlcg>/Lncpint<tm1Vlcg> PMID:25909911
- Agbl1: Agbl1<em1(IMPC)J>/Agbl1<em1(IMPC)J>
- Cdh19: Cdh19<tm1a(EUCOMM)Wtsi>/Cdh19<tm1a(EUCOMM)Wtsi>
- Mfn2: Mfn2<tm1b(EUCOMM)Wtsi>/Mfn2<+>
- Sun2: Sun2<tm1b(EUCOMM)Hmgu>/Sun2<tm1b(EUCOMM)Hmgu>
- Rab8a: Rab8a<em1(IMPC)J>/Rab8a<+>
- Ech1: Ech1<tm1b(EUCOMM)Wtsi>/Ech1<tm1b(EUCOMM)Wtsi>
- Ace2: Ace2<em1(IMPC)Ccpcz>/Ace2<em1(IMPC)Ccpcz>
- Cdc42ep5: Cdc42ep5<tm1(KOMP)Wtsi>/Cdc42ep5<tm1(KOMP)Wtsi>
- Fst: Fst<em1(IMPC)Wtsi>/Fst<+>
- 2210408I21Rik: 2210408I21Rik<tm1b(EUCOMM)Wtsi>/2210408I21Rik<tm1b(EUCOMM)Wtsi>
- Mc3r: Mc3r<tm1Lvp>/Mc3r<tm1Lvp> PMID:10973258; Mc3r<tm1Butl>/Mc3r<tm1Butl> PMID:21984834; Mc3r<em1(IMPC)Mbp>/Mc3r<em1(IMPC)Mbp>
- Ism1: Ism1<em1(IMPC)Ccpcz>/Ism1<em1(IMPC)Ccpcz>
- Ppp2r2a: Ppp2r2a<tm1b(KOMP)Wtsi>/Ppp2r2a<+>
- Fam81b: Fam81b<em1(IMPC)J>/Fam81b<em1(IMPC)J>
- Vps13b: Vps13b<em1(IMPC)Tcp>/Vps13b<em1(IMPC)Tcp>
- Trappc9: Trappc9<tm1a(EUCOMM)Wtsi>/Trappc9<tm1a(EUCOMM)Wtsi>
- Sparc: Sparc<tm1a(EUCOMM)Wtsi>/Sparc<tm1a(EUCOMM)Wtsi>
- Tulp3 (TUB like protein 3): Tulp3<tm1b(EUCOMM)Hmgu>/Tulp3<+>
- Tbc1d1: Tbc1d1<Gt(E140H06)Wrst>/Tbc1d1<Gt(E140H06)Wrst> PMID:23892475
- Bbx (bobby sox HMG box containing): Bbx<tm1a(EUCOMM)Wtsi>/Bbx<tm1a(EUCOMM)Wtsi>; Bbx<tm1a(EUCOMM)Wtsi>/Bbx<tm1a(EUCOMM)Wtsi> PMID:24652767
- Cntnap5a: Cntnap5a<em1(IMPC)J>/Cntnap5a<em1(IMPC)J>
- Rbm45: Rbm45<em1(IMPC)J>/Rbm45<+>
- Smc6: Smc6<tm1b(EUCOMM)Hmgu>/Smc6<+>
- Npy6r: Npy6r<tm1Hhzg>/Npy6r<tm1Hhzg> PMID:24411939
- Pcyox1l (prenylcysteine oxidase 1 like): Pcyox1l<em1(IMPC)J>/Pcyox1l<em1(IMPC)J>
- Hkdc1: Hkdc1<em1(IMPC)Bay>/Hkdc1<em1(IMPC)Bay>
- Camk1d: Camk1d<em1(IMPC)Mbp>/Camk1d<em1(IMPC)Mbp>
- Helq: Helq<em1(IMPC)Mbp>/Helq<em1(IMPC)Mbp>
- Igf2bp2: Igf2bp2<tm1Mini>/Igf2bp2<tm1Mini> PMID:25863250
- Tmem129: Tmem129<tm1.1(KOMP)Vlcg>/Tmem129<tm1.1(KOMP)Vlcg>
- Fto: Fto<tm1Urt>/Fto<tm1Urt> PMID:19234441; Fto<tm1.3Pzg>/Fto<tm1.3Pzg> PMID:21103374; Fto<tm1.2Pzg>/Fto<tm1.2Pzg> PMID:21103374; 1 more
- Zfp467 (zinc finger protein 467): Zfp467<tm1.1(KOMP)Vlcg>/Zfp467<tm1.1(KOMP)Vlcg> PMID:33359894
- Pik3c2a: Pik3c2a<Gt(OST288105)Lex>/Pik3c2a<Gt(OST288105)Lex> PMID:20974805
- Lpin1: Lpin1<fld>/Lpin1<fld> PMID:10884287
- Elmod2: Elmod2<tm1b(EUCOMM)Hmgu>/Elmod2<+>
- Pde8a (phosphodiesterase 8A): Pde8a<tm1b(EUCOMM)Hmgu>/Pde8a<tm1b(EUCOMM)Hmgu>
- Ghr: Ghr<tm1Jjk>/Ghr<tm1Jjk> PMID:16174655
- Cdk5rap2: Cdk5rap2<tm1a(EUCOMM)Wtsi>/Cdk5rap2<tm1a(EUCOMM)Wtsi>
- Mical2: Mical2<em1(IMPC)Tcp>/Mical2<em1(IMPC)Tcp>
- Tg: Tg<m3Btlr>/Tg<m3Btlr>
- Cyp17a1: Cyp17a1<tm1b(EUCOMM)Wtsi>/Cyp17a1<tm1b(EUCOMM)Wtsi>
- Prdm14: Prdm14<tm1a(EUCOMM)Wtsi>/Prdm14<tm1a(EUCOMM)Wtsi>; Prdm14<tm1b(EUCOMM)Wtsi>/Prdm14<tm1b(EUCOMM)Wtsi>; Prdm14<em1(IMPC)Bay>/Prdm14<em1(IMPC)Bay>
- Rps9: Rps9<tm1.1Geno>/Rps9<tm1.1Geno> PMID:35235349
- Rabl2: Rabl2<tm1.1(KOMP)Wtsi>/Rabl2<tm1.1(KOMP)Wtsi>
- Ap1g1: Ap1g1<tm1b(EUCOMM)Hmgu>/Ap1g1<+>
- Eif3f: Eif3f<tm1(KOMP)Vlcg>/Eif3f<+> PMID:31026345
- Mindy2: Mindy2<em1(IMPC)H>/Mindy2<em1(IMPC)H>
- Dnmt3a: Dnmt3a<tm1b(KOMP)Wtsi>/Dnmt3a<+>
- Iqsec3: Iqsec3<tm3b(KOMP)Wtsi>/Iqsec3<tm3b(KOMP)Wtsi>
- Gzf1: Gzf1<em1(IMPC)Tcp>/Gzf1<em1(IMPC)Tcp>
- Rrm2b: Rrm2b<Gt(OST85254)Lex>/Rrm2b<Gt(OST85254)Lex> PMID:15723268
- Pdyn: Pdyn<tm1(cre)Czer>/Pdyn<tm1(cre)Czer> PMID:17456788
- Mib2: Mib2<tm1a(EUCOMM)Wtsi>/Mib2<tm1a(EUCOMM)Wtsi>
- Pfdn5: Pfdn5<tm1b(EUCOMM)Wtsi>/Pfdn5<+>
- Adipor2: Adipor2<tm1Dgen>/Adipor2<tm1Dgen> PMID:17327425
- Aldh3b1: Aldh3b1<tm1b(EUCOMM)Wtsi>/Aldh3b1<tm1b(EUCOMM)Wtsi>
- Atp6v0b: Atp6v0b<em1(IMPC)J>/Atp6v0b<+>
- Adam32: Adam32<tm1b(KOMP)Wtsi>/Adam32<tm1b(KOMP)Wtsi>
- Pcm1: Pcm1<em1(IMPC)Tcp>/Pcm1<em1(IMPC)Tcp>
- Tmem161b: Tmem161b<tm2b(EUCOMM)Hmgu>/Tmem161b<+>
- Atg4b: Atg4b<tm1b(EUCOMM)Hmgu>/Atg4b<tm1b(EUCOMM)Hmgu>
- Dguok: Dguok<em1(IMPC)J>/Dguok<em1(IMPC)J>
- Eif1ad: Eif1ad<tm1b(EUCOMM)Hmgu>/Eif1ad<+>
- Cnih1: Cnih1<Gt(OST237199)Lex>/Cnih1<Gt(OST237199)Lex> PMID:20562862
- Gh: Gh<tm1.1(KOMP)Vlcg>/Gh<tm1.1(KOMP)Vlcg>
- Rsbn1: Rsbn1<tm1b(EUCOMM)Wtsi>/Rsbn1<+>
- Leap2: Leap2<em1Jmz>/Leap2<em1Jmz> PMID:34428557
- Mboat7: Mboat7<tm1b(KOMP)Wtsi>/Mboat7<+>
- Slc25a25: Slc25a25<tm1.1Kz>/Slc25a25<tm1.1Kz> PMID:21296886
- Arhgap21: Arhgap21<em1(IMPC)J>/Arhgap21<+>
- Chd7: Chd7<Whi>/Chd7<+> PMID:36232804; Chd7<tm2a(EUCOMM)Wtsi>/Chd7<+> PMID:36232804
- AU040320: AU040320<em1(IMPC)J>/AU040320<em1(IMPC)J>
- Usp13: Usp13<tm1b(EUCOMM)Hmgu>/Usp13<tm1b(EUCOMM)Hmgu>
- Tnfsf18: Tnfsf18<tm1.1(KOMP)Vlcg>/Tnfsf18<tm1.1(KOMP)Vlcg>
- Aadacl4: Aadacl4<em1(IMPC)Ccpcz>/Aadacl4<em1(IMPC)Ccpcz>
- Kat14: Kat14<tm1a(KOMP)Wtsi>/Kat14<tm1a(KOMP)Wtsi>; Kat14<tm1a(KOMP)Wtsi>/Kat14<tm1a(KOMP)Wtsi> PMID:24652767
- Nfkb1: Nfkb1<tm1a(KOMP)Wtsi>/Nfkb1<tm1a(KOMP)Wtsi>
- Syce2: Syce2<em1(IMPC)Tcp>/Syce2<em1(IMPC)Tcp>
- Msi2 (musashi RNA-binding protein 2): Msi2<em1(IMPC)Mbp>/Msi2<em1(IMPC)Mbp>
- Vps25: Vps25<tm1.1(KOMP)Vlcg>/Vps25<+>
- Acsl4 (acyl-CoA synthetase long-chain family member 4): Acsl4<tm1a(EUCOMM)Wtsi>/Acsl4<+>
- Grik4: Grik4<em1(IMPC)Mbp>/Grik4<em1(IMPC)Mbp>
- Clpp: Clpp<tm1a(EUCOMM)Wtsi>/Clpp<tm1a(EUCOMM)Wtsi>
- Scp2: Scp2<tm1Kier>/Scp2<tm1Kier> PMID:17068117
- Clrn2: Clrn2<em1(IMPC)J>/Clrn2<em1(IMPC)J>
- Snap47: Snap47<tm1a(EUCOMM)Wtsi>/Snap47<tm1a(EUCOMM)Wtsi>
- mpc290H: mpc290H/mpc290H PMID:27534441
- Creb3: Creb3<Gt1Mbac>/Creb3<+> PMID:35637262
- Cyp19a1: Cyp19a1<tm1Esi>/Cyp19a1<tm1Esi> PMID:11070087; Cyp19a1<tm1b(EUCOMM)Hmgu>/Cyp19a1<tm1b(EUCOMM)Hmgu>
- Gm94: Gm94<tm1b(KOMP)Wtsi>/Gm94<+>
- Nbea: Nbea<em1(IMPC)Bay>/Nbea<+>
- Ppard: Ppard<tm1Dsvg>/Ppard<tm1Dsvg> PMID:25279796
- Uhrf2: Uhrf2<tm1b(EUCOMM)Wtsi>/Uhrf2<tm1b(EUCOMM)Wtsi>
- Mcph1: Mcph1<tm1a(EUCOMM)Wtsi>/Mcph1<tm1a(EUCOMM)Wtsi>
- Acot11: Acot11<tm1Deco>/Acot11<tm1Deco> PMID:22427358
- Bicral: Bicral<em1(IMPC)J>/Bicral<em1(IMPC)J>
- Gnptab (N-acetylglucosamine-1-phosphate transferase, alpha and beta subunits): Gnptab<Gt(OST97730)Lex>/Gnptab<Gt(OST97730)Lex> PMID:17962477
- Elovl5: Elovl5<em1(IMPC)Tcp>/Elovl5<em1(IMPC)Tcp>
- Slc30a7: Slc30a7<em1(IMPC)Bay>/Slc30a7<em1(IMPC)Bay>
- Nxnl2: Nxnl2<em1(IMPC)Ccpcz>/Nxnl2<em1(IMPC)Ccpcz>
- Calm1: Calm1<em1Gkim>/Calm1<em1Gkim> PMID:30322141
- Dusp3: Dusp3<tm1a(KOMP)Wtsi>/Dusp3<tm1a(KOMP)Wtsi>
- Gprc6a: Gprc6a<tm1Ldq>/Gprc6a<tm1Ldq> PMID:19050760
- Fndc9: Fndc9<tm1.1(KOMP)Vlcg>/Fndc9<tm1.1(KOMP)Vlcg>
- Sppl3: Sppl3<Gt(OST279815)Lex>/Sppl3<Gt(OST279815)Lex> PMID:20562862
- Mc4r: Mc4r<tm1.1Fbz>/Mc4r<tm1.1Fbz> PMID:21969101
- Pfas: Pfas<Sofa>/Pfas<+> PMID:26234751; Pfas<Sofa-2J>/Pfas<+> PMID:26234751; Pfas<Sofa-3J>/Pfas<+> PMID:26234751; 1 more
- Acsl3: Acsl3<Gt(OST148301)Lex>/Acsl3<Gt(OST148301)Lex>
- Mmaa: Mmaa<em1(IMPC)J>/Mmaa<em1(IMPC)J>
- Immp2l: Immp2l<em1(IMPC)Bay>/Immp2l<em1(IMPC)Bay>
- Cox4i2: Cox4i2<tm1Hutt>/Cox4i2<tm1Hutt> PMID:22730437
- Alpk2: Alpk2<em1(IMPC)J>/Alpk2<em1(IMPC)J>
- Tcf7l2: Tcf7l2<em1Nobr>/Tcf7l2<+> PMID:21673050; Tcf7l2<em2Nobr>/Tcf7l2<+> PMID:21673050
- Baz2b: Baz2b<em1(IMPC)Wtsi>/Baz2b<em1(IMPC)Wtsi>
- Fut4: Fut4<em1(IMPC)Ics>/Fut4<em1(IMPC)Ics>
- Trpa1: Trpa1<em1(IMPC)J>/Trpa1<em1(IMPC)J>
- Mars2: Mars2<tm1.1(KOMP)Vlcg>/Mars2<+>
- Tsn: Tsn<Gt(OST63223)Lex>/Tsn<Gt(OST63223)Lex> PMID:12944470
- Glp1r: Glp1r<tm1Ddr>/Glp1r<tm1Ddr> PMID:23434938
- Fbf1: Fbf1<tm1a(EUCOMM)Wtsi>/Fbf1<tm1a(EUCOMM)Wtsi>
- Il31ra: Il31ra<tm1b(EUCOMM)Hmgu>/Il31ra<tm1b(EUCOMM)Hmgu>
- Ncbp3: Ncbp3<tm1b(EUCOMM)Wtsi>/Ncbp3<+>
- Scn11a (sodium channel, voltage-gated, type XI, alpha): Scn11a<em1(IMPC)H>/Scn11a<em1(IMPC)H>
- Asnsd1: Asnsd1<Gt(OST460318)Lex>/Asnsd1<Gt(OST460318)Lex> PMID:32638637
- Smc3: Smc3<tm1a(EUCOMM)Wtsi>/Smc3<+>
- Usp33: Usp33<tm1a(EUCOMM)Wtsi>/Usp33<tm1a(EUCOMM)Wtsi>
- Tmco6 (transmembrane and coiled-coil domains 6): Tmco6<tm1.1(KOMP)Vlcg>/Tmco6<tm1.1(KOMP)Vlcg>
- Flnb: Flnb<tm1b(KOMP)Wtsi>/Flnb<+>
- Trappc10: Trappc10<tm1b(KOMP)Wtsi>/Trappc10<tm1b(KOMP)Wtsi>
- Kdg4: Mrps36<em1(IMPC)Bay>/Mrps36<+>
- 4930447C04Rik (RIKEN cDNA 4930447C04 gene): 4930447C04Rik<em1(IMPC)Bay>/4930447C04Rik<em1(IMPC)Bay>
- Ccdc93: Ccdc93<em1(IMPC)J>/Ccdc93<+>
- Ark2n: Ark2n<em1Wehi>/Ark2n<em1Wehi> PMID:35882232
- Ptgr1: Ptgr1<tm1b(EUCOMM)Wtsi>/Ptgr1<tm1b(EUCOMM)Wtsi>
- H6pd: H6pd<tm1Pmst>/H6pd<tm1Pmst> PMID:21106871
- Kiss1r: Kiss1r<tm1.1(KOMP)Vlcg>/Kiss1r<tm1.1(KOMP)Vlcg>
- Ghrh: Ghrh<tm1b(EUCOMM)Wtsi>/Ghrh<tm1b(EUCOMM)Wtsi>
- Dpp8: Dpp8<em1(IMPC)J>/Dpp8<em1(IMPC)J>
- Becn1 (beclin 1, autophagy related): Becn1<tm1b(KOMP)Wtsi>/Becn1<+>
- Pttg1ip: Pttg1ip<em1(IMPC)H>/Pttg1ip<em1(IMPC)H>
- Rhot2: Rhot2<tm1(KOMP)Wtsi>/Rhot2<tm1(KOMP)Wtsi>
- Fbn1: Fbn1<em1Chop>/Fbn1<+> PMID:29106398
- Rwdd2a: Rwdd2a<em1(IMPC)J>/Rwdd2a<em1(IMPC)J>
- Dll1: Dll1<tm1Gos>/Dll1<+> PMID:19562077
- Duoxa2: Duoxa2<tm1b(KOMP)Wtsi>/Duoxa2<tm1b(KOMP)Wtsi>
- Cep19: Cep19<tm1b(EUCOMM)Hmgu>/Cep19<tm1b(EUCOMM)Hmgu>
- Zfp746: Zfp746<tm1b(EUCOMM)Hmgu>/Zfp746<tm1b(EUCOMM)Hmgu>
- Spn (sialophorin): Spn<em1(IMPC)Ics>/Spn<em1(IMPC)Ics>
- Mylk4: Mylk4<em1(IMPC)J>/Mylk4<em1(IMPC)J>
- Scube3: Scube3<m1Mhda>/Scube3<m1Mhda> PMID:27815347
- Ddx10: Ddx10<m1J>/Ddx10<m1J> PMID:26234751
- Dnajc19: Dnajc19<tm1a(EUCOMM)Hmgu>/Dnajc19<tm1a(EUCOMM)Hmgu>
- Sst: Sst<tm1b(KOMP)Wtsi>/Sst<tm1b(KOMP)Wtsi>
- C1rl: C1rl<tm1b(EUCOMM)Hmgu>/C1rl<tm1b(EUCOMM)Hmgu>
- Usp42: Usp42<tm2a(EUCOMM)Wtsi>/Usp42<tm2a(EUCOMM)Wtsi>
- Dnase1l2: Dnase1l2<tm1.1(KOMP)Wtsi>/Dnase1l2<tm1.1(KOMP)Wtsi>
- Cdipt: Cdipt<tm1b(EUCOMM)Wtsi>/Cdipt<+>
- Fbxl3: Fbxl3<em1(IMPC)Ccpcz>/Fbxl3<em1(IMPC)Ccpcz>
- Foxp2: Foxp2<tm2.2Woen>/Foxp2<+> PMID:19490899
- Dusp26: Dusp26<tm1a(KOMP)Wtsi>/Dusp26<tm1a(KOMP)Wtsi>
- Atp5f1a: Atp5f1a<tm1a(EUCOMM)Wtsi>/Atp5f1a<+> PMID:23870131
- C4b: C4b<em1(IMPC)H>/C4b<em1(IMPC)H>
- Hsf5: Hsf5<em1(IMPC)J>/Hsf5<em1(IMPC)J>
- Slc25a21: Slc25a21<tm1d(KOMP)Wtsi>/Slc25a21<tm1d(KOMP)Wtsi>
- Gdf15: Gdf15<tm1Breit>/Gdf15<tm1Breit> PMID:23468844
- Rbpms2: Rbpms2<em1(IMPC)J>/Rbpms2<em1(IMPC)J>
- Adora2a: Adora2a<em1(IMPC)H>/Adora2a<em1(IMPC)H>
- Adgra1: Adgra1<tm1.1Zgwg>/Adgra1<tm1.1Zgwg> PMID:33824276
- Hmgcs2: Hmgcs2<em1(IMPC)Tcp>/Hmgcs2<em1(IMPC)Tcp> PMID:35421611
- Ube4a: Ube4a<em1(IMPC)Tcp>/Ube4a<em1(IMPC)Tcp>
- Inpp5a: Inpp5a<em1(IMPC)Tcp>/Inpp5a<+>
- Dhx29: Dhx29<tm1.1(KOMP)Vlcg>/Dhx29<+>
- Mir129-2: Mir129-2<em1(IMPC)Kmpc>/Mir129-2<em1(IMPC)Kmpc>
- Xrcc5: Xrcc5<em1(IMPC)Ccpcz>/Xrcc5<em1(IMPC)Ccpcz>
- Tenm4: Tenm4<em1(IMPC)Tcp>/Tenm4<em1(IMPC)Tcp>
- Dicer1 (dicer 1, ribonuclease type III): Dicer1<tm1b(EUCOMM)Wtsi>/Dicer1<+>
- Prss48 (serine protease 48): Prss48<em1(IMPC)Ccpcz>/Prss48<em1(IMPC)Ccpcz>
- Lrrk1: Lrrk1<tm1b(KOMP)Wtsi>/Lrrk1<tm1b(KOMP)Wtsi>
- Pappa: Pappa<m1Btlr>/Pappa<m1Btlr>
- Peds1: Peds1<tm1a(KOMP)Wtsi>/Peds1<tm1a(KOMP)Wtsi>
- Lep: Lep<ob>/Lep<ob> PMID:12453895
- Rab28: Rab28<em1(IMPC)J>/Rab28<em1(IMPC)J>
- Ostm1: Ostm1<om>/Ostm1<om> PMID:23160729
- Slc40a1: Slc40a1<tm1b(EUCOMM)Hmgu>/Slc40a1<+>
- Tsga13: Tsga13<em1(IMPC)J>/Tsga13<em1(IMPC)J>
- Alg8: Alg8<em1(IMPC)J>/Alg8<+>
- Trip13: Trip13<tm1.1(KOMP)Vlcg>/Trip13<tm1.1(KOMP)Vlcg>
- Dnai2: Dnai2<em1(IMPC)Tcp>/Dnai2<+>
- Htr2c: Htr2c<tm1Jke>/Y PMID:19038216
- Aspm: Aspm<tm1a(KOMP)Wtsi>/Aspm<tm1a(KOMP)Wtsi>
- Npy5r: Npy5r<em1(IMPC)H>/Npy5r<em1(IMPC)H>
- Pth1r: Pth1r<tm1a(EUCOMM)Hmgu>/Pth1r<+>
- Akap9: Akap9<tm1a(KOMP)Wtsi>/Akap9<+> PMID:24652767
- Fshr: Fshr<tm1(KOMP)Vlcg>/Fshr<tm1(KOMP)Vlcg>
- Nsun2: Nsun2<tm1a(EUCOMM)Wtsi>/Nsun2<tm1a(EUCOMM)Wtsi> PMID:24652767
- Gnl1: Gnl1<em1(IMPC)Tcp>/Gnl1<em1(IMPC)Tcp>
- Zfp92: Zfp92<em1(IMPC)J>/Y
- Hmgn1: Hmgn1<em1(IMPC)Ics>/Hmgn1<em1(IMPC)Ics>
- Ghrhr: Ghrhr<lit>/Ghrhr<lit> PMID:15388648; Ghrhr<tm1.1(KOMP)Vlcg>/Ghrhr<tm1.1(KOMP)Vlcg>
- Thoc1: Thoc1<em1(IMPC)Ccpcz>/Thoc1<+>
- Phf6 (PHD finger protein 6): Phf6<tm1.2Avo>/Y PMID:32994169
- Pigf: Pigf<tm1a(KOMP)Wtsi>/Pigf<+>
- Irag1: Irag1<em1(IMPC)Ccpcz>/Irag1<em1(IMPC)Ccpcz>
- Zfp202: Zfp202<tm1(NCOM)Cmhd>/Zfp202<tm1(NCOM)Cmhd>; Zfp202<em1(IMPC)J>/Zfp202<em1(IMPC)J>
- Eomes: Eomes<tm1b(EUCOMM)Wtsi>/Eomes<+>
- Dmxl2: Dmxl2<tm1a(EUCOMM)Wtsi>/Dmxl2<+>
- Stra6: Stra6<Gt(OST353837)Lex>/Stra6<Gt(OST353837)Lex>
- Ttll1: Ttll1<Gt(OST372941)Lex>/Ttll1<Gt(OST372941)Lex> PMID:20442420
- Dgkd (diacylglycerol kinase, delta): Dgkd<em1(IMPC)H>/Dgkd<+>
- Grm3: Grm3<tm1b(KOMP)Wtsi>/Grm3<tm1b(KOMP)Wtsi>
- Ppargc1a: Ppargc1a<tm1Aztc>/Ppargc1a<+>; Ppargc1a<tm1Aztc>/Ppargc1a<tm1Aztc>
- Rab23 (RAB23, member RAS oncogene family): Rab23<tm1b(EUCOMM)Wtsi>/Rab23<+>
- G2e3 (G2/M-phase specific E3 ubiquitin ligase): G2e3<em1(IMPC)Tcp>/G2e3<em1(IMPC)Tcp>
- Elk4: Elk4<tm1a(EUCOMM)Wtsi>/Elk4<tm1a(EUCOMM)Wtsi>
- Arap1: Arap1<tm1(NCOM)Cmhd>/Arap1<tm1(NCOM)Cmhd>
- Ube2j1: Ube2j1<tm1.1(NCOM)Mfgc>/Ube2j1<tm1.1(NCOM)Mfgc>
- Syt1: Syt1<tm1a(EUCOMM)Wtsi>/Syt1<+>
- Arl10: Arl10<tm1.1(KOMP)Vlcg>/Arl10<tm1.1(KOMP)Vlcg>
- Padi3: Padi3<tm1b(KOMP)Wtsi>/Padi3<tm1b(KOMP)Wtsi>
- Gmps: Gmps<em1(IMPC)Tcp>/Gmps<+>
- Cisd2: Cisd2<tm1a(EUCOMM)Wtsi>/Cisd2<tm1a(EUCOMM)Wtsi>
- Spidr: Spidr<tm1b(EUCOMM)Hmgu>/Spidr<tm1b(EUCOMM)Hmgu>
- Ptp4a2: Ptp4a2<em1(IMPC)Tcp>/Ptp4a2<em1(IMPC)Tcp>
- Shh: Shh<tm1b(EUCOMM)Wtsi>/Shh<+>
- C1qtnf9: C1qtnf9<tm1(KOMP)Vlcg>/C1qtnf9<tm1(KOMP)Vlcg> PMID:24473438
- Fadd: Fadd<tm1e.1(KOMP)Wtsi>/Fadd<+>
- Xxylt1: Xxylt1<tm1a(EUCOMM)Hmgu>/Xxylt1<tm1a(EUCOMM)Hmgu>
- Ttc7: Ttc7<em1(IMPC)J>/Ttc7<+>
- Agpat4: Agpat4<tm1b(KOMP)Wtsi>/Agpat4<tm1b(KOMP)Wtsi>
- Zfp30 (zinc finger protein 30): Zfp30<em1Snpk>/Zfp30<em1Snpk> PMID:32860515
- Cd27: Cd27<em1(IMPC)Ccpcz>/Cd27<em1(IMPC)Ccpcz>
- Pik3ca: Pik3ca<tm1Bvan>/Pik3ca<+> PMID:16625210
- Shtn1: Shtn1<em1(IMPC)J>/Shtn1<em1(IMPC)J>
- Rbms1: Rbms1<tm1b(EUCOMM)Wtsi>/Rbms1<+>
- Htr2b: Htr2b<tm1b(EUCOMM)Wtsi>/Htr2b<+>
- Eif4g1: Eif4g1<em1(IMPC)Hmgu>/Eif4g1<+>
- Arl4d: Arl4d<tm1a(EUCOMM)Wtsi>/Arl4d<tm1a(EUCOMM)Wtsi>
- Nmur2: Nmur2<tm1Dgen>/Nmur2<tm1Dgen> PMID:19324999
- Cdc27: Cdc27<tm1dIcs>/Cdc27<+>
- Mamld1: Mamld1<tm1.1(NCOM)Mfgc>/Mamld1<tm1.1(NCOM)Mfgc>
- Notum: Notum<Gt(OST172035)Lex>/Notum<Gt(OST172035)Lex> PMID:30622831
- Pxylp1: Pxylp1<tm1a(KOMP)Wtsi>/Pxylp1<tm1a(KOMP)Wtsi>
- Zdhhc16: Zdhhc16<tm1b(EUCOMM)Hmgu>/Zdhhc16<+>
- F2: F2<tm1b(EUCOMM)Hmgu>/F2<+>
- Tle4: Tle4<em1(IMPC)Mbp>/Tle4<em1(IMPC)Mbp>
- 3425401B19Rik: 3425401B19Rik<em2(IMPC)Ccpcz>/3425401B19Rik<em2(IMPC)Ccpcz>
- Kbtbd8: Kbtbd8<em1(IMPC)Tcp>/Kbtbd8<em1(IMPC)Tcp>
- Cyb561: Cyb561<tm1b(EUCOMM)Wtsi>/Cyb561<tm1b(EUCOMM)Wtsi>
- Mfsd2a: Mfsd2a<tm1Dls>/Mfsd2a<tm1Dls> PMID:23209793
- Stag3: Stag3<tm1e.1(KOMP)Wtsi>/Stag3<tm1e.1(KOMP)Wtsi>
- Dnajc10: Dnajc10<tm1Lex>/Dnajc10<tm1Lex>
- Mcu (mitochondrial calcium uniporter): Mcu<tm1b(EUCOMM)Hmgu>/Mcu<+>
- Mysm1: Mysm1<tm1a(KOMP)Wtsi>/Mysm1<tm1a(KOMP)Wtsi>
- Cfap47: Cfap47<em1(IMPC)Hmgu>/Cfap47<em1(IMPC)Hmgu>
- Bud13 (BUD13 homolog): Bud13<em1(IMPC)Ccpcz>/Bud13<+>
- Aif1: Aif1<tm1.1(KOMP)Wtsi>/Aif1<tm1.1(KOMP)Wtsi>
- Gpr15: Gpr15<em1(IMPC)J>/Gpr15<em1(IMPC)J>
- Tfeb: Tfeb<tm1b(EUCOMM)Wtsi>/Tfeb<+>
- Foxn4: Foxn4<em1(IMPC)Ccpcz>/Foxn4<+>
- Rhobtb3 (Rho-related BTB domain containing 3): Rhobtb3<tm1a(KOMP)Wtsi>/Rhobtb3<tm1a(KOMP)Wtsi>
- Alg13: Alg13<tm1a(KOMP)Wtsi>/Alg13<tm1a(KOMP)Wtsi>
- Mpv17l2: Mpv17l2<tm1.1(KOMP)Mbp>/Mpv17l2<tm1.1(KOMP)Mbp>
- Dnaaf19: Ccdc103<em4(IMPC)H>/Ccdc103<+>
- Ldlr: Ldlr<tm1Her>/Ldlr<tm1Her> PMID:12847522
- Mrps22: Mrps22<tm1.1(KOMP)Vlcg>/Mrps22<+>
- Kash5: Kash5<em1(IMPC)J>/Kash5<em1(IMPC)J>
- Mcidas (multiciliate differentiation and DNA synthesis associated cell cycle protein): Mcidas<em2(IMPC)Tcp>/Mcidas<em2(IMPC)Tcp>
- Prpf31: Prpf31<tm1a(EUCOMM)Wtsi>/Prpf31<+>
- Pias2: Pias2<tm1a(KOMP)Wtsi>/Pias2<tm1a(KOMP)Wtsi>
- Slc6a19: Slc6a19<tm1Dgen>/Slc6a19<tm1Dgen> PMID:21636576
- Phlpp1: Phlpp1<em1(IMPC)Bay>/Phlpp1<em1(IMPC)Bay>
- Pcx (pyruvate carboxylase): Pcx<tm1b(EUCOMM)Wtsi>/Pcx<+>
- Lmod3 (leiomodin 3 (fetal)): Lmod3<Tn(pb-Act-RFP)1.1Zhu>/Lmod3<Tn(pb-Act-RFP)1.1Zhu> PMID:26035871; Lmod3<em1(IMPC)Mbp>/Lmod3<em1(IMPC)Mbp>
- Hdgfl3: Hdgfl3<em1(IMPC)Tcp>/Hdgfl3<em1(IMPC)Tcp>
- Cpap: Cpap<tm1a(EUCOMM)Wtsi>/Cpap<tm1a(EUCOMM)Wtsi>
- Upb1: Upb1<tm1a(EUCOMM)Wtsi>/Upb1<tm1a(EUCOMM)Wtsi>
- Dnd1: Dnd1<em1(IMPC)Bay>/Dnd1<em1(IMPC)Bay>
- Serinc1 (serine incorporator 1): Serinc1<Gt(OST454985)Lex>/Serinc1<Gt(OST454985)Lex>
- Mrap2: Mrap2<tm1.1Maj>/Mrap2<tm1.1Maj> PMID:23869016; Mrap2<tm1a(EUCOMM)Wtsi>/Mrap2<tm1a(EUCOMM)Wtsi>
- Erlin1: Erlin1<em1(IMPC)Tcp>/Erlin1<em1(IMPC)Tcp>
- Usp38: Usp38<tm1b(EUCOMM)Hmgu>/Usp38<tm1b(EUCOMM)Hmgu>
- Miga2: Miga2<tm1a(KOMP)Wtsi>/Miga2<tm1a(KOMP)Wtsi>
- Cbx4: Cbx4<tm1.1(KOMP)Vlcg>/Cbx4<+>
- Sun1: Sun1<tm1b(EUCOMM)Wtsi>/Sun1<tm1b(EUCOMM)Wtsi>
- F7: F7<tm1b(EUCOMM)Hmgu>/F7<+>
- Rufy1: Rufy1<em1(IMPC)J>/Rufy1<em1(IMPC)J>
- Negr1: Negr1<m1H>/Negr1<m1H> PMID:22844493
- Kcnab2: Kcnab2<em1(IMPC)Mbp>/Kcnab2<em1(IMPC)Mbp>
- Ythdc2: Ythdc2<em1(IMPC)Bay>/Ythdc2<em1(IMPC)Bay>
- Mtor: Mtor<tm1.1Clyn>/Mtor<+> PMID:20388826
- Topors: Topors<em1(IMPC)J>/Topors<em1(IMPC)J>
- Mmp20: Mmp20<em1(IMPC)Ccpcz>/Mmp20<em1(IMPC)Ccpcz>
- Tspan9: Tspan9<em1(IMPC)J>/Tspan9<em1(IMPC)J>
- Dlk1: Dlk1<em1(IMPC)Wtsi>/Dlk1<em1(IMPC)Wtsi>
- Magel2: Magel2<tm1Stw>/Magel2<tm1Stw> PMID:27436578
- Tmem163: Tmem163<em1(IMPC)Kmpc>/Tmem163<em1(IMPC)Kmpc>
- Slc38a10: Slc38a10<tm1a(EUCOMM)Wtsi>/Slc38a10<tm1a(EUCOMM)Wtsi>; Slc38a10<tm2a(EUCOMM)Wtsi>/Slc38a10<tm2a(EUCOMM)Wtsi>; Slc38a10<tm1a(EUCOMM)Wtsi>/Slc38a10<tm1a(EUCOMM)Wtsi> PMID:24652767
- Akt1: Akt1<tm1Mbb>/Akt1<tm1Mbb> PMID:22037765; Akt1<tm2.1Mbb>/Akt1<tm2.1Mbb> PMID:22037765
- Grin2d: Grin2d<tm1a(EUCOMM)Wtsi>/Grin2d<tm1a(EUCOMM)Wtsi>
- Ccdc198: Ccdc198<em1(IMPC)Ccpcz>/Ccdc198<em1(IMPC)Ccpcz> PMID:37248239
- Alkbh7: Alkbh7<tm1.1Klng>/Alkbh7<tm1.1Klng> PMID:23572141
- Fndc3a: Fndc3a<em1(IMPC)Tcp>/Fndc3a<em1(IMPC)Tcp>
- Emc3: Emc3<tm1b(EUCOMM)Wtsi>/Emc3<+>
- Heca: Heca<em1(IMPC)J>/Heca<em1(IMPC)J>
- Papola (poly (A) polymerase alpha): Papola<em1(IMPC)J>/Papola<+>
- C1qtnf2: C1qtnf2<tm1Lex>/C1qtnf2<tm1Lex> PMID:31439668
- Fgf10: Fgf10<tm1b(EUCOMM)Wtsi>/Fgf10<+>
- Tceal1 (transcription elongation factor A (SII)-like 1): Tceal1<em1(IMPC)Tcp>/Tceal1<em1(IMPC)Tcp>
- Thsd7a: Thsd7a<tm1b(KOMP)Mbp>/Thsd7a<tm1b(KOMP)Mbp>
- Adcy3: Adcy3<tm1a(EUCOMM)Wtsi>/Adcy3<+>
- Ints12: Ints12<tm1b(EUCOMM)Wtsi>/Ints12<+>
- Preb: Preb<em1(IMPC)J>/Preb<+>
- Maf1: Maf1<tm1.1Lnh>/Maf1<tm1.1Lnh> PMID:25934505
- Tcf20: Tcf20<em1(IMPC)Wtsi>/Tcf20<em1(IMPC)Wtsi>
- Zfp462: Zfp462<em1(IMPC)Tcp>/Zfp462<+>
- Dnaaf5 (dynein, axonemal assembly factor 5): Dnaaf5<em1(IMPC)Bay>/Dnaaf5<+>
- Mcmbp: Mcmbp<em1(IMPC)J>/Mcmbp<+>
- Id2: Id2<tm1Mais>/Id2<tm1Mais> PMID:19217292
- Ilrun: Ilrun<em1(IMPC)Tcp>/Ilrun<em1(IMPC)Tcp>
- Klhl22: Klhl22<em1(IMPC)J>/Klhl22<em1(IMPC)J>
- Tram1: Tram1<em1(IMPC)J>/Tram1<em1(IMPC)J>
- Ces5a: Ces5a<em1(IMPC)J>/Ces5a<em1(IMPC)J>
- Cnep1r1: Cnep1r1<em1(IMPC)J>/Cnep1r1<+>

Identifier: MP:0003961
Synonyms: reduced lean body mass
Parent terms: is a abnormal lean body mass
